MP:0002175 decreased brain weight
Mus musculus, Enrichr library MGI Mammalian Phenotype 2017

Set type: genes associated with a phenotype

Genes (55):
Akt3, Hap1, App, Aspm, Ass1, Atxn1, B4galt2, Bckdk, Cacna2d2, Cav1, Clp1, Cpap, Ctsf, Cyp27a1, Dedd, Cit, Dyrk1a, Fbxo41, Ghr, Gnpat, Gpc1, Hdac2, Hfe, Hsd17b2, Kif14,
Lama2, Mbd1, Mecp2, Mir124a-1, Atr, Nde1, Npc1, Nrdc, Pikfyve, Plppr4, Ppt1, Ppt2, Rere, Scn1a, Sfrp1, Shh, Sirt1, Slc2a1, Snord116, Sun1, Syn2, Tert, Tg, Tkt, Ube3a,
Vamp7, Zdhhc13, Zdhhc17, Zfp521, Zfyve26
